# regulation of synaptic vesicle priming

Organism: Danio rerio
Source: Gene Ontology annotations
Aspect: biological process
Evidence codes: IBA biological aspect of ancestor

Any process that modulates the frequency, rate or extent of synaptic vesicle priming. Synaptic vesicle priming is the formation of SNARE-containing complexes, bringing synaptic vesicle membrane and plasma membranes into close proximity and thereby facilitating membrane fusion.

Genes annotated directly (1):
- napbb (N-ethylmaleimide-sensitive factor attachment protein, beta b): involved in, IBA

Identifier: GO:0010807
Parent terms: is a regulation of protein-containing complex assembly
Regulates: regulates synaptic vesicle priming
